PMC5078092-oncotarget-07-33257.nxml--OMO-DOWN
Homo sapiens, Enrichr library Rummagene signatures

Study: PMC5078092
Set type: gene sets mined from supplementary tables of open-access papers
Resource: https://rummagene.com/

Labelled down (41):
- KDM3A (lysine demethylase 3A)
- FAM13A (family with sequence similarity 13 member A)
- IMMP2L (inner mitochondrial membrane peptidase subunit 2)
- E2F8 (E2F transcription factor 8)
- CHD1 (chromodomain helicase DNA binding protein 1)
- ADAT2 (adenosine deaminase tRNA specific 2)
- DARS1 (aspartyl-tRNA synthetase 1)
- ARID2 (AT-rich interaction domain 2)
- JUN (Jun proto-oncogene, AP-1 transcription factor subunit)
- HMOX1 (heme oxygenase 1)
- HSP90B2P (heat shock protein 90 beta family member 2, pseudogene)
- ATXN1 (ataxin 1)
- CBX5 (chromobox 5)
- DDX18 (DEAD-box helicase 18)
- DEPP1 (DEPP autophagy regulator 1)
- FAM117B (family with sequence similarity 117 member B)
- CSTB (cystatin B)
- DHX15 (DEAH-box helicase 15)
- CTDSP1 (CTD small phosphatase 1)
- FAM162A (family with sequence similarity 162 member A)
- ERO1A (endoplasmic reticulum oxidoreductase 1 alpha)
- ADD3 (adducin 3)
- GTF2E1 (general transcription factor IIE subunit 1)
- C1QL1 (complement C1q like 1)
- HSP90B1 (heat shock protein 90 beta family member 1)
- CCDC107 (coiled-coil domain containing 107)
- GLRX (glutaredoxin)
- DDIT4 (DNA damage inducible transcript 4)
- CA9 (carbonic anhydrase 9)
- ALDH1A3 (aldehyde dehydrogenase 1 family member A3)
- IGFBP1 (insulin like growth factor binding protein 1)
- ADCY8 (adenylate cyclase 8)
- BRCA2 (BRCA2 DNA repair associated)
- ASPH (aspartate beta-hydroxylase)
- BNIP3 (BCL2 interacting protein 3)
- EXOC5 (exocyst complex component 5)
- ARL6 (ARF like GTPase 6)
- CUL4A (cullin 4A)
- CRYBG3 (crystallin beta-gamma domain containing 3)
- GBE1 (1,4-alpha-glucan branching enzyme 1)
- DDX50 (DExD-box helicase 50)
